LINC00602 (Homo sapiens): relations recorded in curated interaction databases

LINC00602 interacts with HNRNPH1 (BioGRID) [PMID 26760575].